# SRRT

Organism: Homo sapiens
Source: Enrichr library huMAP
Set type: proteins that physically interact with the named protein or belong to its complex
Resource: http://proteincomplexes.org/

Genes (33):
DDX17, DDX23, DDX46, IK, DDX5, PRPF40A, SRSF7, USP39, EIF2S2, WBP11, SRSF11, DHX15, DHX9, RBM39, CD2BP2, PRPF8, SRSF4, SRSF5, SNRPD1, EFTUD2, TCERG1, SF3A1, SRSF1, SRSF6, ACIN1,
CDK12, SF3A3, PRPF19, SF3B2, MBD3, SRRM2, HNRNPM, CDC73
